Organism: Mus musculus
Source: Gene Ontology annotations
Aspect: biological process
Evidence codes: IBA biological aspect of ancestor; IGI genetic interaction

Genes annotated directly (2):
- Sycp1 (synaptonemal complex protein 1): acts upstream of or within, IGI with Sycp3 (occurs in spermatocyte) PMID:22164254 | involved in, IBA
- Sycp3 (synaptonemal complex protein 3): acts upstream of or within, IGI with Sycp1 (occurs in spermatocyte) PMID:22164254

GO term: lateral element assembly
The cell cycle process in which lateral elements are formed. Axial elements form a proteinaceous core between the two sister chromatids of each chromosome; the two axial elements then connect along their entire lengths by fine fibers known as transverse filaments, forming the lateral elements.
Identifier: GO:0051878
Parent terms: is a cellular component assembly; is a meiotic cell cycle process; part of synaptonemal complex assembly
